# short rib-polydactyly syndrome, Verma-Naumoff type

Organism: Homo sapiens
Source: GenCC gene-disease validity submissions

Genes (5):
- DYNC2H1 (dynein cytoplasmic 2 heavy chain 1): supportive (autosomal recessive, Orphanet) PMID:19442771 PMID:22791528
- DYNC2I1 (dynein 2 intermediate chain 1): supportive (autosomal recessive, Orphanet) PMID:23910462
- DYNC2I2 (dynein 2 intermediate chain 2): supportive (autosomal recessive, Orphanet) PMID:24183449
- IFT80 (intraflagellar transport 80): supportive (autosomal recessive, Orphanet) PMID:19648123 PMID:22791528
- WDR35 (WD repeat domain 35): supportive (autosomal recessive, Orphanet) PMID:21473986 PMID:22791528

Identifier: MONDO:0019664
